# MAFB (MAF bZIP transcription factor B) (part 1 of 2)

Organism: Homo sapiens
Source: GTRD 20.06
Method: at least one ChIP-seq meta-cluster of the factor in the promoter, -1000 to +100 bp from the transcription start site

Bound genes (4174):
A2ML1, AAGAB, AARS1, AASDH, ABCA11P, ABCA15P, ABCB8, ABCD3, ABHD11, ABHD16A, ABHD3, ABHD5, ABI1, ABL2, ABLIM1, ABTB1, AC004803.1, AC005696.1, AC007881.3, AC007952.4, AC008147.1, AC009495.3, AC009560.1, AC009961.1, AC010198.1,
AC010271.2, AC010761.2, AC011445.2, AC011815.1, AC012313.7, AC012615.1, AC013394.1, AC015726.2, AC015802.5, AC015849.2, AC015908.4, AC015912.3, AC016257.1, AC016738.1, AC016773.1, AC020922.4, AC020978.4, AC021180.1, AC021549.1, AC022613.2, AC022916.1, AC026471.1, AC027644.3, AC034102.3, AC034206.1,
AC040914.1, AC048341.2, AC055811.3, AC064801.1, AC064836.3, AC067930.1, AC068473.5, AC069213.1, AC073263.2, AC074194.1, AC079305.3, AC079834.2, AC084018.2, AC087239.1, AC087752.3, AC090360.1, AC090527.3, AC091212.1, AC091271.1, AC092117.1, AC092143.2, AC092944.1, AC093512.1, AC093620.1, AC095057.2,
AC099509.2, AC100778.2, AC100778.3, AC103591.3, AC104123.1, AC105935.1, AC110769.2, AC112220.2, AC114956.3, AC117394.2, AC120024.1, AC127002.2, AC134043.2, AC134772.1, AC135050.5, AC135178.4, AC137630.3, AC142472.1, AC145285.3, AC211476.2, AC243829.1, AC245014.3, AC245041.2, AC245052.1, AC246785.3,
ACAD9, ACAP1, ACAP2, ACBD3, ACIN1, ACKR2, ACLY, ACO2, ACOX3, ACSF2, ACSL3, ACTB, ACTG1, ACTMAP, ACTN1, ACTN1-DT, ACTN4, ACTR3, ACTR3-AS1, ACTR3B, ACVR1, ACVR2A, ACYP2, ADAM17, ADAM9,
ADAMTS1, ADAR, ADAT2, ADD3, ADD3-AS1, ADGRF4, ADGRL2, ADIPOR1, ADIPOR2, ADM, ADNP, ADNP2, ADPGK, ADPRS, ADSS1, AFF1, AFF4, AFF4-DT, AFG3L2, AFMID, AGFG1, AGO2, AHCTF1, AHCY, AHCYL1,
AHDC1, AHNAK, AHNAK2, AHR, AIG1, AIMP1, AIP, AK1, AK2, AK6, AKAP13, AKAP17A, AKAP3, AKIRIN1, AKIRIN2, AL020997.2, AL031432.3, AL034428.1, AL109614.1, AL109811.4, AL118558.3, AL135905.1, AL136982.7, AL137802.2, AL137856.1,
AL139412.1, AL157904.1, AL158152.2, AL162231.2, AL162258.2, AL353622.2, AL353771.1, AL356488.2, AL359711.2, AL360012.1, AL365436.2, AL392046.1, AL450992.1, AL590787.1, AL596094.1, AL627171.1, AL683887.1, AL731577.2, AL732314.6, ALAS1, ALCAM, ALDH1A2, ALDH3A2, ALDH3B2, ALDH4A1,
ALDH6A1, ALDOA, ALG1, ALG2, ALG3, ALKBH2, ALS2CL, AMD1, AMOTL1, AMOTL2, AMPD3, ANAPC15, ANAPC4, ANGPTL4, ANKHD1, ANKHD1-DT, ANKHD1-EIF4EBP3, ANKMY2, ANKRD11, ANKRD13C, ANKRD13C-DT, ANKRD17, ANKRD17-DT, ANKRD22, ANKRD23,
ANKRD37, ANKRD39, ANKRD40, ANLN, ANO10, ANO6, ANP32B, ANP32E, ANXA1, ANXA11, ANXA2, ANXA3, AOPEP, AP000692.2, AP000769.2, AP000781.1, AP000936.1, AP001062.2, AP001160.3, AP001269.4, AP001412.1, AP003068.1, AP004609.3, AP005264.1, AP005329.3,
AP1G1, AP2B1, AP3B1, AP3S2, AP5B1, AP5Z1, APCDD1, APIP, APLF, APOLD1, APP, APP-DT, APPL1, APTX, AQP3, ARAP2, AREG, ARF1, ARF4, ARF6, ARFGAP3, ARFGEF2, ARFIP2, ARGLU1, ARHGAP21,
ARHGAP26, ARHGAP29, ARHGAP32, ARHGEF37, ARHGEF7, ARID1B, ARIH1, ARL14, ARL15, ARL4A, ARL4D, ARL6IP1, ARL6IP6, ARL8B, ARMC1, ARMC5, ARPC1A, ARPC2, ARPC4, ARPC4-TTLL3, ARPC5L, ARPP19, ARRDC1, ARRDC1-AS1, ARRDC2,
ARRDC3, ARSD, ASAH1, ASH1L, ASH2L, ASNS, ASPH, ASXL1, ATAD2, ATF1, ATF3, ATF4, ATG10, ATG13, ATG14, ATG16L2, ATG7, ATL2, ATM, ATOX1, ATP10D, ATP13A3, ATP13A4, ATP1A1, ATP1B1,
ATP1B3, ATP2A2, ATP2B1, ATP2C1, ATP5F1B, ATP5F1E, ATP5MC3, ATP5MF, ATP5MF-PTCD1, ATP5PO, ATP6V0A2, ATP6V0B, ATP6V0C, ATP6V1B2, ATP6V1D, ATP6V1E1, ATP6V1G1, ATPSCKMT, ATXN1L, ATXN2, ATXN2L, ATXN7L1, ATXN7L2, AURKAIP1, AXIN1,
AZIN1, AZIN2, B2M, B3GALT9, B3GNT5, B4GALT3, B4GALT4, B4GALT7, B4GAT1, B4GAT1-DT, BABAM2, BAG1, BAG3, BAHCC1, BAIAP2, BAIAP2-DT, BANP, BARD1, BASP1, BASP1-AS1, BAZ1A, BAZ2B, BCAR3, BCAS2, BCAS3,
BCDIN3D-AS1, BCL10, BCL11B, BCL2L11, BCL2L13, BCL6, BCL9, BCL9L, BCLAF1, BCOR, BDNF-AS, BDP1, BET1, BFAR, BFSP1, BHLHE40, BICD2, BICRAL, BIN3, BIRC2, BIRC6, BKGD, BLCAP, BLNK, BLOC1S6,
BLZF1, BMP2, BMPR2, BMS1, BOD1L1, BOLA1, BORCS5, BPGM, BPHL, BPTF, BRAF, BRCA2, BRCC3, BRD2, BRD4, BRD9, BRMS1, BRSK2, BSCL2, BSG, BTAF1, BTBD1, BTG1, BTG2, BTG2-DT,
BTK, BTNL12P, BUB1, BUD23, BUD31, BX284668.6, BX323046.1, BYSL, BZW1, BZW2, C11orf24, C11orf65, C11orf68, C11orf71, C11orf98, C12orf57, C12orf60, C14orf119, C15orf61, C17orf75, C18orf32, C19orf12, C19orf47, C19orf48P, C1D,
C1orf116, C1orf21, C1orf21-DT, C1orf74, C1QTNF6, C21orf91, C22orf46P, C2orf42, C2orf76, C3orf52, C4orf33, C4orf36, C5orf24, C6orf132, C6orf62, C8orf33, C9orf163, C9orf72, C9orf78, CA12, CA2, CA5BP1, CAAP1, CAB39, CABYR,
CACYBP, CAD, CADM1, CALD1, CALM1, CALM2, CALR, CAMK2D, CAMSAP2, CAMTA1, CANX, CAPN12, CAPN7, CAPNS1, CAPRIN2, CAPZA1, CAPZA2, CAPZB, CARD8-AS1, CARNMT1, CARS1, CARS2, CASC3, CASP3, CASP9,
CAST, CAV1, CAV2, CAV2-DT, CBLC, CBLN3, CBR3-AS1, CBR4, CBX3, CBX3P2, CBX4, CBX5, CC2D1B, CCAR2, CCDC106, CCDC12, CCDC121, CCDC124, CCDC15, CCDC157, CCDC174, CCDC18, CCDC183, CCDC25, CCDC47,
CCDC51, CCDC80, CCDC88A, CCDC9, CCDC90B, CCN1, CCNC, CCND1, CCND2, CCND2-AS1, CCND3, CCNE2, CCNG1, CCNK, CCNL1, CCNT2, CCNYL1, CCT2, CCT4, CCT5, CCT6A, CCT6B, CCT7, CD164, CD24,
CD44, CD55, CD59, CD81, CD9, CDC23, CDC25B, CDC25C, CDC26, CDC27, CDC37, CDC42, CDC42EP4, CDC73, CDCA5, CDCP1, CDH1, CDH24, CDHR3, CDIN1, CDIP1, CDK12, CDK16, CDK19, CDK5RAP2,
CDK7, CDKL3, CDKL5, CDKN1A, CDKN1C, CDKN2AIP, CDKN2B, CDR2L, CDV3, CEBPA, CEBPA-DT, CEBPG, CELF4, CELSR3, CEMIP2, CENPBD1P, CENPC, CENPL, CENPQ, CENPT, CEP15, CEP20, CEP95, CERT1, CFAP20DC,
CFAP410, CFAP61, CFL1, CFLAR, CHCHD4, CHCHD5, CHCHD7, CHD1, CHD2, CHD4, CHD8, CHIC2, CHIT1, CHML, CHMP1B, CHMP2A, CHMP3, CHMP4A, CHMP5, CHP1, CHRAC1, CHTF8, CHUK, CIAO1, CIAPIN1,
CIART, CIDECP1, CINP, CIPC, CIRBP, CISD2, CITED2, CITED4, CKAP2, CKAP2-DT, CKB, CKS2, CLASP1, CLCN7, CLDN1, CLDN14-AS1, CLDN16, CLDN6, CLDND1, CLHC1, CLIC1, CLIP1, CLK1, CLN6, CLNS1A,
CLPTM1, CLPTM1L, CLSPN, CLTA, CLTC, CLU, CLUH, CMTR1, CNBP, CNGA1, CNGA4, CNNM4, CNOT1, CNOT12, CNOT2, CNOT3, CNOT4, CNOT7, CNP, COA6, COBLL1, COG5, COL18A1-AS2, COL6A4P1, COLGALT1,
COMMD1, COPA, COPB1, COPG1, COPS4, COPS8, COPS8-DT, COQ10B, COQ8B, COQ9, CORO1C, CORO7, COX10, COX10-DT, COX16, COX20, COX4I1, COX5A, COX7A2, COX7B, COX8A, CPA4, CPAP, CPEB2, CPEB2-DT,
CPEB4, CPNE1, CPSF3, CPSF6, CRADD, CREB1, CREBBP, CREBZF, CREG1, CRELD1, CREM, CRIM1, CRIM1-DT, CRIPT, CRK, CRLF3, CRLS1, CRNKL1, CROCCP2, CRY2, CRYAB, CRYBG3, CRYM, CRYZL1, CS,
CSDE1, CSKMT, CSNK1A1, CSNK1E, CSNK1G2, CSNK1G3, CSRNP1, CSRNP2, CSRP1, CSRP1-AS1, CSRP2, CSTA, CSTF3, CSTF3-DT, CTBS, CTDNEP1, CTDP1, CTDP1-DT, CTDSP2, CTH, CTNNB1, CTNNBIP1, CTNND1, CTNS, CTPS1,
CTR9, CTSB, CTSC, CTSV, CUL3, CUL5, CUL7, CWC22, CWC25, CWC27, CXADR, CXCL14, CYB561A3, CYB5D2, CYB5R1, CYCS, CYGB, CYP20A1, CYP39A1, CYP51A1, CYP51A1-AS1, CYRIB, CYSTM1, CYTH2, CYTH3,
DAB1, DAGLB, DALRD3, DANCR, DAPK3, DAPP1, DARS1, DARS1-AS1, DARS2, DAZAP2, DBI, DBIL5P, DBR1, DCAF16, DCAF17, DCAF6, DCAF8, DCAKD, DCBLD2, DCP1A, DCUN1D1, DCUN1D3, DDAH2, DDI2, DDIT3,
DDIT4, DDX17, DDX19A, DDX19A-DT, DDX19B, DDX21, DDX24, DDX39B, DDX39B-AS1, DDX3X, DDX3Y, DDX42, DDX47, DDX5, DDX51, DDX59, DDX59-AS1, DDX6, DDX60L, DEAF1, DEDD2, DEGS1, DELE1, DENND10, DENND1B,
DENND2C, DENND4C, DENND6A, DENR, DEPDC4, DEPP1, DERA, DERL2, DESI2, DGAT1, DGKA, DGUOK, DHDH, DHPS, DHRS1, DHRS12, DHX15, DHX29, DHX36, DHX38, DHX58, DHX9, DIABLO, DIAPH1, DIP2A,
DIPK2A, DIS3, DLC1, DLGAP4, DLL1, DLX1, DLX2, DLX2-DT, DLX3, DLX5, DMAC2L, DMKN, DNAI1, DNAJA1, DNAJA3, DNAJA4, DNAJA4-DT, DNAJB1, DNAJB11, DNAJB2, DNAJB4, DNAJB6, DNAJB9, DNAJC13, DNAJC14,
DNAJC16, DNAJC25, DNAJC25-GNG10, DNAJC27, DNAJC27-AS1, DNAJC3, DNAJC3-DT, DNAJC30, DNAJC9, DNAJC9-AS1, DNASE1L3, DNLZ, DNMBP, DNTTIP2, DOCK1, DOCK4, DONSON, DOP1B, DPH6-DT, DPM1, DPY30, DR1, DRAM1, DRAP1, DRC10,
DRC3, DRC9, DRG1, DSC3, DSE, DSG1, DSG2, DSG3, DSN1, DSP, DSP-AS1, DST, DSTN, DTWD1, DTX3L, DUOX1, DUOXA1, DUS2, DUS4L, DUSP1, DUSP10, DUSP14, DUSP16, DUSP18, DUSP22,
DUSP23, DUSP3, DUSP5, DUSP6, DUSP7, DXO, DYNC1LI1, DYNC2I2, DYNLL1, DYNLL2, DYNLL2-DT, DYNLRB2, DYNLT1, DYNLT2, DYNLT3, DYRK1B, DYRK2, DYRK3, DYRK3-AS1, E4F1, EAF2, EAPP, ECD, ECE2, ECT2,
EDDM13, EDN1, EDN2, EEA1, EEF1A1, EEF1A1P23, EEF1AKMT1, EEF1AKMT2, EEF1D, EEF2, EEFSEC, EFNA1, EFNB1, EFNB2, EFR3A, EGFR, EGLN3, EGR1, EGR3, EHBP1, EHD1, EHD2, EHF, EHMT1, EI24,
EIF1, EIF1AX, EIF1AY, EIF1B, EIF2A, EIF2AK2, EIF2B1, EIF2D, EIF2S1, EIF2S3, EIF3A, EIF3B, EIF3E, EIF3J, EIF3J-DT, EIF4A1, EIF4A2, EIF4A3, EIF4E, EIF4G1, EIF4G2, EIF4G3, EIF4H, EIF5, EIF5A,
ELAC1, ELF1, ELF4, ELK4, ELL, ELL2, ELMOD3, ELOA-AS1, ELOB, ELOC, ELOVL4, ELOVL7, ELP3, ELP5, EMC1-AS1, EMC2, EMC3, EMC4, EMC6, EMC8, EMC9, EMD, EMG1, EMG1-1, EML2-AS1,
EML4, EMP1, EMSY, EMSY-DT, ENAH, ENGASE, ENSG00000120709, ENSG00000124224, ENSG00000141979, ENSG00000144455, ENSG00000151327, ENSG00000152926, ENSG00000156273, ENSG00000158169, ENSG00000159216, ENSG00000164053, ENSG00000166848, ENSG00000167774, ENSG00000168852, ENSG00000169093, ENSG00000170919, ENSG00000178636, ENSG00000180385, ENSG00000181222, ENSG00000186184,
ENSG00000186301, ENSG00000186493, ENSG00000188365, ENSG00000196295, ENSG00000197912, ENSG00000200084, ENSG00000203804, ENSG00000205464, ENSG00000206828, ENSG00000214900, ENSG00000215878, ENSG00000216775, ENSG00000218586, ENSG00000219993, ENSG00000223473, ENSG00000223635, ENSG00000223653, ENSG00000223725, ENSG00000223734, ENSG00000223745, ENSG00000223935, ENSG00000224032, ENSG00000224043, ENSG00000224157, ENSG00000224418,
ENSG00000224467, ENSG00000224505, ENSG00000224616, ENSG00000225039, ENSG00000225727, ENSG00000225806, ENSG00000225981, ENSG00000226419, ENSG00000226965, ENSG00000227036, ENSG00000227492, ENSG00000227702, ENSG00000228043, ENSG00000228175, ENSG00000228293, ENSG00000228327, ENSG00000228350, ENSG00000228393, ENSG00000228791, ENSG00000229388, ENSG00000229473, ENSG00000229647, ENSG00000229666, ENSG00000229931, ENSG00000229947,
ENSG00000230021, ENSG00000230658, ENSG00000231154, ENSG00000231294, ENSG00000231566, ENSG00000231747, ENSG00000231770, ENSG00000231856, ENSG00000232098, ENSG00000232104, ENSG00000232298, ENSG00000232855, ENSG00000233058, ENSG00000233246, ENSG00000233396, ENSG00000233797, ENSG00000234509, ENSG00000234816, ENSG00000235159, ENSG00000236514, ENSG00000237054, ENSG00000237436, ENSG00000237550, ENSG00000237753, ENSG00000237945,
ENSG00000238290, ENSG00000240050, ENSG00000243024, ENSG00000244036, ENSG00000244627, ENSG00000244879, ENSG00000245281, ENSG00000245322, ENSG00000245552, ENSG00000245904, ENSG00000245910, ENSG00000245958, ENSG00000248925, ENSG00000249240, ENSG00000249293, ENSG00000249572, ENSG00000249673, ENSG00000249740, ENSG00000250061, ENSG00000250666, ENSG00000251396, ENSG00000251445, ENSG00000251537, ENSG00000252211, ENSG00000253320,
ENSG00000253549, ENSG00000253603, ENSG00000253917, ENSG00000254554, ENSG00000254692, ENSG00000254762, ENSG00000254854, ENSG00000254860, ENSG00000255198, ENSG00000255234, ENSG00000255432, ENSG00000255513, ENSG00000255663, ENSG00000256100, ENSG00000256206, ENSG00000256646, ENSG00000256825, ENSG00000257135, ENSG00000257252, ENSG00000257303, ENSG00000257531, ENSG00000258017, ENSG00000258101, ENSG00000258186, ENSG00000258539,
ENSG00000258677, ENSG00000258754, ENSG00000258881, ENSG00000258924, ENSG00000258982, ENSG00000259088, ENSG00000259164, ENSG00000259319, ENSG00000259347, ENSG00000259418, ENSG00000259784, ENSG00000259788, ENSG00000259827, ENSG00000259867, ENSG00000260170, ENSG00000260342, ENSG00000260404, ENSG00000260475, ENSG00000260572, ENSG00000260658, ENSG00000260778, ENSG00000260806, ENSG00000260899, ENSG00000261067, ENSG00000261220,
ENSG00000261423, ENSG00000261439, ENSG00000262304, ENSG00000262352, ENSG00000262879, ENSG00000262962, ENSG00000263212, ENSG00000263307, ENSG00000263620, ENSG00000263809, ENSG00000263884, ENSG00000263934, ENSG00000264187, ENSG00000264772, ENSG00000266304, ENSG00000267261, ENSG00000267265, ENSG00000267581, ENSG00000267699, ENSG00000267751, ENSG00000268173, ENSG00000268364, ENSG00000268400, ENSG00000268643, ENSG00000269038,
ENSG00000269054, ENSG00000269514, ENSG00000269859, ENSG00000269921, ENSG00000270177, ENSG00000270604, ENSG00000270673, ENSG00000271380, ENSG00000271784, ENSG00000271853, ENSG00000271855, ENSG00000271888, ENSG00000271991, ENSG00000272081, ENSG00000272086, ENSG00000272145, ENSG00000272146, ENSG00000272192, ENSG00000272277, ENSG00000272556, ENSG00000272562, ENSG00000272645, ENSG00000272657, ENSG00000272663, ENSG00000272677,
ENSG00000272679, ENSG00000272772, ENSG00000272888, ENSG00000272896, ENSG00000272916, ENSG00000273004, ENSG00000273106, ENSG00000273129, ENSG00000273217, ENSG00000273269, ENSG00000273272, ENSG00000273341, ENSG00000273345, ENSG00000273734, ENSG00000274322, ENSG00000274760, ENSG00000274798, ENSG00000275198, ENSG00000275294, ENSG00000275634, ENSG00000276805, ENSG00000277108, ENSG00000277782, ENSG00000278013, ENSG00000278050,
ENSG00000278144, ENSG00000279048, ENSG00000279086, ENSG00000279114, ENSG00000279259, ENSG00000279283, ENSG00000279407, ENSG00000279491, ENSG00000279584, ENSG00000279602, ENSG00000279613, ENSG00000279691, ENSG00000279901, ENSG00000280032, ENSG00000280303, ENSG00000280571, ENSG00000280987, ENSG00000281010, ENSG00000281311, ENSG00000281676, ENSG00000282527, ENSG00000282682, ENSG00000282827, ENSG00000282988, ENSG00000283321,
ENSG00000283352, ENSG00000283411, ENSG00000283549, ENTPD1-AS1, ENTPD3-AS1, ENTR1, EOLA2, EOLA2-DT, EP300, EPB41L5, EPC1, EPC1-AS1, EPC2, EPGN, EPHA2, EPHA4, EPHB3, EPHX1, EPM2A-DT, EPPK1, EPS8, EPSTI1, ERC1, ERCC1, ERCC4,
ERF, ERGIC3, ERH, ERI2, ERMAP, ERMARD, ERN1, ERP44, ERRFI1, ERV3-1, ESCO1, ESF1, ESPN, ETAA1, ETF1, ETNK1, ETNK1-DT, ETS1, ETS2, ETV3, ETV5, EWSR1, EXD1, EXOSC6, EXOSC9,
EXPH5, EXT1, EZR, F11R, F2RL1, F3, FAAP100, FABP5, FAF2, FAM120A, FAM120AOS, FAM120B, FAM131A, FAM133B, FAM135A, FAM149B1, FAM162A, FAM168B, FAM193A, FAM20C, FAM216A, FAM219A, FAM220A, FAM221B, FAM222A,
FAM227B, FAM228B, FAM234A, FAM43A, FAM47E, FAM76A, FAM81A, FAM86EP, FAM86JP, FAM86KP, FAM89A, FANCD2, FARP2, FASN, FASTKD4, FASTKD5, FAT1, FAU, FBF1, FBN2, FBRS, FBXL12, FBXL5, FBXL6, FBXO11,
FBXO24, FBXO3, FBXO30, FBXO31, FBXO32, FBXO33, FBXO34, FBXO34-AS1, FBXO42, FBXO48, FBXW2, FBXW7, FCHO2, FDXR, FEM1B, FER, FGD5-AS1, FGD6, FGFR1OP2, FGFR2, FGFR3, FHIP1A, FHIP1A-DT, FHIP1B, FHL1P1,
FHL2, FILIP1L, FKBP1A, FLCN, FLJ30679, FLNA, FLNB, FLRT3, FMR1, FMR1-AS1, FNDC3A, FNIP1, FOCAD-AS1, FOS, FOSB, FOSL1, FOXD1, FOXN2, FOXO1, FOXO3, FOXQ1, FOXRED2, FRMD4A, FRMD4B, FRMD6,
FRMD8, FRS2, FSCN1, FSTL3, FTH1, FTL, FTSJ3, FUBP1, FUS, FUZ, FYTTD1, FZD8, FZR1, G3BP1, G3BP2, GAB1, GABARAPL1, GABPB1, GABRE, GADD45A, GADD45B, GADD45G, GALE, GALK2, GALNT10,
GALNT11, GALNT3, GAN, GANAB, GANC, GAPDH, GAR1, GAR1-DT, GAREM1, GARS1, GART, GAS5, GATB, GATD1, GATD1-DT, GBF1, GBP1, GCA, GCC1, GCC2, GCC2-AS1, GCDH, GCLC, GDI2, GEMIN4,
GEMIN6, GFER, GFI1B, GGA2, GGA3, GGNBP2, GINS4, GIPC1, GIPC2, GIRGL, GJA1, GJB2, GJB3, GJB6, GK5, GLA, GLCE, GLG1, GLMN, GLO1, GLOD4, GLS, GLUL, GMCL1, GMFG,
GNA13, GNA15-DT, GNAI1, GNAI2, GNAI3, GNAS, GNB1L, GNL3, GNPNAT1, GOLGA1, GOLGA2, GOLGA5, GOLGB1, GOLPH3, GOSR1, GOT1, GOT1-DT, GPAM, GPATCH2L, GPATCH3, GPBP1, GPBP1L1, GPCPD1, GPD2, GPHRB,
GPI, GPN1, GPN3, GPNMB, GPR137, GPR157, GPR89P, GPS2, GPSM3, GRAMD2B, GRB2, GRHL2, GRHL2-DT, GRHL3, GRN, GRPEL1, GRWD1, GSAP, GSK3B, GSK3B-DT, GSKIP, GSTP1, GTF2A1, GTF2A1-AS1, GTF2B,
GTF2E1, GTF2F2, GTF2H1, GTF2H3, GTF2IP12, GTF2IRD1P1, GTF3C1, GTF3C6, GTPBP1, GTPBP3, GTPBP8, GUK1, GYG1, H1-1, H1-10, H1-2, H1-3, H1-4, H1-5, H2AC10P, H2AC11, H2AC12, H2AC13, H2AC14, H2AC15,
H2AC16, H2AC17, H2AC20, H2AC25, H2AC4, H2AC6, H2AC7, H2AC8, H2AJ, H2AX, H2AZ1, H2AZ2, H2AZ2-DT, H2BC10, H2BC11, H2BC12, H2BC13, H2BC14, H2BC15, H2BC16P, H2BC17, H2BC18, H2BC21, H2BC26, H2BC3,
H2BC4, H2BC5, H2BC6, H2BC7, H2BC8, H2BC9, H3-3A, H3-3B, H3C1, H3C10, H3C11, H3C12, H3C13, H3C6, H3C7, H4C11, H4C12, H4C13, H4C16, H4C2, H4C3, H4C4, H4C5, H4C6, H4C8,
HAP1, HAPSTR1, HARBI1, HAS3, HAUS2, HBEGF, HBP1, HCCS, HCCS-DT, HCFC1, HCG18, HDAC10, HDAC3, HDAC5, HDAC9, HDGF, HDLBP, HEATR5A, HEATR5A-DT, HEBP2, HECTD4, HELZ, HELZ2, HERC3, HERC4,
HERC6, HERPUD1, HERPUD2, HERPUD2-AS1, HES1, HES2, HES4, HES6, HESX1, HEXIM1, HEXIM2, HIF1A, HIF1A-AS3, HIGD1A, HIPK3, HIST1H3B, HIST1H3C, HK1, HLA-A, HLA-E, HLA-V, HM13-AS1, HMGA1, HMGB1, HMGB2,
HMGB3P22, HMGCS1, HMGN1, HMMR, HNRNPA0, HNRNPA1, HNRNPA2B1, HNRNPA3, HNRNPAB, HNRNPC, HNRNPD, HNRNPDL, HNRNPH1, HNRNPH2, HNRNPH3, HNRNPL, HNRNPM, HNRNPR, HNRNPU, HOMER1, HOOK2, HOPX, HPCAL1, HPS1, HPS4,
HPS5, HR, HRAS, HRH1, HSD17B12, HSF2, HSF2BP, HSP90AA1, HSP90AB1, HSP90B1, HSPA1A, HSPA1B, HSPA1L, HSPA2, HSPA2-AS1, HSPA4, HSPA4L, HSPA5, HSPA5-DT, HSPA8, HSPA9, HSPB1, HSPB2, HSPB2-C11orf52, HSPBP1,
HSPH1, HTATSF1, HTD2, HUS1, HUWE1, HYAL2, HYAL3, HYCC1, HYCC2, IARS1, IBA57, IBA57-DT, ICE2, ID1, ID2, ID2-AS1, ID3, IDH3B, IDI1, IDS, IER2, IER3, IER5, IER5L, IFFO2,
IFI16, IFI27, IFI27L1, IFI44, IFI6, IFIH1, IFIT1, IFIT5, IFRD1, IFRD2, IFT140, IFT20, IFT74, IGF1R, IGF2R, IGFBP3, IGSF8, IKBKB, IKBKB-DT, IL18, IL1RAP, IL1RN, IL20RB, IL40, IL5,
IL5RA, IL6R, IL6ST, IL6ST-DT, ILF3, ILF3-DT, ILRUN, ILRUN-AS1, IMPA2, IMPACT, IMPDH2, ING1, ING3, ING5, INHBA, INKA2, INO80, INPP5F, INSIG1, INSIG1-DT, INTS13, INTS14, INTS5, INTS6, INTS6-AS1,
INTS6L, INTS6L-AS1, INVS, IP6K2, IPMK, IPO11, IPO7, IQANK1, IQCB1, IQCC, IQCH, IQCH-AS1, IQGAP1, IRAG1, IRAG1-AS1, IRF1, IRF2, IRF2-DT, IRF2BP1, IRF2BP2, IRF6, IRF7, IRF9, IRS2, IRX2,
IRX4, IRX4-DT, ISCA2, ISG15, ISG20, ISG20L2, ISL1, ISL1-DT, ISOC1, IST1, ITCH, ITGA3, ITGA6, ITGAE, ITGB1, ITGB1-DT, ITGB1BP1, ITM2B, ITPKC, ITPR1, ITPR1-DT, ITPRIP, ITSN1, IVNS1ABP, IWS1,
JAGN1, JAK1, JARID2, JDP2, JMJD1C, JPT1, JSRP1, JUNB, JUND, JUP, KANSL1L, KANSL2, KANSL3, KARS1, KAT5, KAT8, KATNA1, KATNAL2, KATNBL1, KATNIP, KCNG1, KCNK1, KCNQ1OT1, KCTD20, KCTD5,
KCTD7, KDELR2, KDM1B, KDM2A, KDM3A, KDM4A, KDM4B, KDM5A, KDM6A, KDM7A-DT, KDSR, KHDC4, KHDRBS3, KHNYN, KIAA0232, KIAA0513, KIAA1217, KIAA1671, KICS2, KIDINS220, KIF18A, KIF1B, KIF21A, KIF23-AS1, KIF27
